Organism: Mus musculus
Source: DIANA-TarBase v9

Targets supported by HITS-CLIP (5):
- Actn4 (actinin alpha 4)
- Ikzf4 (IKAROS family zinc finger 4)
- Kpna3 (karyopherin subunit alpha 3)
- Sgms1 (sphingomyelin synthase 1)
- Srrm2 (serine/arginine repetitive matrix 2)

microRNA: mmu-miR-6965-3p
